Compound: naringin
Species: Homo sapiens
Database: DSigDB
Evidence: ChEMBL activity

Targets (3):
- EHMT2 (euchromatic histone lysine methyltransferase 2): Potency 44668.4 nM
- HPSE (heparanase)
- UBE2N (ubiquitin conjugating enzyme E2 N): IC50 6662.0 nM; IC50 5771.0 nM; IC50 12181.0 nM; IC50 8695.0 nM
